GO term: apyrase activity
Species: Macaca mulatta
Database: Gene Ontology annotations
Description: Catalysis of the reaction: a ribonucleoside 5'-triphosphate + 2 H2O = a ribonucleoside 5'-phosphate + 2 phosphate. This reaction consists of two distinct successive phosphate-releasing steps, with NDPs as intermediates. Apyrases are active against both di- and triphosphate nucleotides (NDPs and NTPs) and hydrolyze NTPs to nucleotide monophosphates (NMPs).
Identifier: GO:0004050
Parent terms: is a pyrophosphatase activity
Aspect: molecular function
Evidence codes: IEA electronic annotation

Genes annotated directly: enables, IEA (4):
- ENTPD2 (ectonucleoside triphosphate diphosphohydrolase 2)
- ENTPD8 (ectonucleoside triphosphate diphosphohydrolase 8)
- ENTPD3 (ectonucleoside triphosphate diphosphohydrolase 3)
- ENTPD1 (ectonucleoside triphosphate diphosphohydrolase 1)
